GO term: Ral protein signal transduction
Species: Gallus gallus
Database: Gene Ontology annotations
Description: An intracellular signaling cassette in which a small monomeric GTPase of the RaI subfamily relays a signal.
Identifier: GO:0032484
Parent terms: is a small GTPase-mediated signal transduction
Aspect: biological process
Evidence codes: IBA biological aspect of ancestor

Genes annotated directly (3):
- NKIRAS1 (NFKB inhibitor interacting Ras like 1): involved in, IBA
- NKIRAS2 (NFKB inhibitor interacting Ras like 2): involved in, IBA
- RALGAPA2 (Ral GTPase activating protein, alpha subunit 2 (catalytic)): involved in, IBA
